negative regulation of flower development
Arabidopsis thaliana, Gene Ontology annotations

Any process that stops, prevents, or reduces the frequency, rate or extent of flower development.

Identifier: GO:0009910
Synonyms: down regulation of flower development; down-regulation of flower development; downregulation of flower development
Parent terms: is a regulation of flower development; is a negative regulation of post-embryonic development; is a negative regulation of reproductive process
Regulates: negatively regulates flower development
Aspect: biological process
Evidence codes: IBA biological aspect of ancestor; IEA electronic annotation; IGI genetic interaction; IMP mutant phenotype; TAS traceable author statement

Genes annotated directly (46):
- AGL15 (AGAMOUS-like 15): involved in, IMP PMID:17521410
- AGL18 (AGAMOUS-like 18): involved in, IMP PMID:17521410
- AGL31 (AGAMOUS-like 31): acts upstream of or within, IMP PMID:12724541 | involved in, IBA
- ARP6 (actin-related protein 6): acts upstream of or within, IMP PMID:16141450; TAS PMID:7482765
- AT3G58770 (uncharacterized protein): involved in, IEA
- AT4G17810 (C2H2 and C2HC zinc fingers superfamily protein): involved in, IMP PMID:41574435
- AT5G60800 (Heavy metal transport/detoxification superfamily protein): involved in, IMP PMID:25913773; IBA
- ATC (centroradiali): acts upstream of or within, IMP PMID:22702636 | involved in, IBA
- ATX1: involved in, IMP PMID:30150325
- CGA1 (cytokinin-responsive gata factor 1): acts upstream of or within, IMP PMID:20844019
- EFS (histone-lysine N-methyltransferase): acts upstream of or within, IMP PMID:10518493
- ELF7 (hydroxyproline-rich glycoprotein family protein): acts upstream of or within, IMP PMID:15520273
- ELF8 (binding protein): acts upstream of or within, IMP PMID:15472079; IMP PMID:15520273
- ELF9 (RNA binding (RRM/RBD/RNP motifs) family protein): acts upstream of or within, IMP PMID:19376936
- EMF1 (embryonic flower 1 (EMF1)): acts upstream of or within, IMP PMID:7781888 | involved in, IEA
- EMF2 (VEFS-Box of polycomb protein): acts upstream of or within, IMP PMID:9401124
- FIE (Transducin/WD40 repeat-like superfamily protein): acts upstream of or within, IMP PMID:11698668
- FLC (K-box region and MADS-box transcription factor family protein): acts upstream of or within, IMP PMID:12114624 | involved in, IBA
- FRI (FRIGIDA-like protein): acts upstream of or within, IMP PMID:8455554
- FYPP3 (flower-specific, phytochrome-associated protein phosphatase 3): acts upstream of or within, IMP PMID:12468726
- GLK2 (GOLDEN2-like 2): acts upstream of or within, IGI with GPRI1 PMID:18643989
- GNC (GATA type zinc finger transcription factor family protein): acts upstream of or within, IMP PMID:20844019
- GPRI1 (GBF's pro-rich region-interacting factor 1): acts upstream of or within, IGI with GLK2 PMID:18643989
- HST: acts upstream of or within, IMP PMID:9550721
- HUA2 (Tudor/PWWP/MBT domain-containing protein): acts upstream of or within, IMP PMID:15659097
- JMJ14 (JUMONJI 14): acts upstream of or within, IMP PMID:20202164
- LATE (C2H2-like zinc finger protein): involved in, IMP PMID:21771123; IBA
- MAF3 (K-box region and MADS-box transcription factor family protein): acts upstream of or within, IMP PMID:12724541 | involved in, IBA
- MAF4 (K-box region and MADS-box transcription factor family protein): acts upstream of or within, IMP PMID:12724541 | involved in, IBA
- MAF5 (K-box region/MADS-box transcription factor family protein): acts upstream of or within, IMP PMID:12724541 | involved in, IBA
- MET1 (methyltransferase 1): acts upstream of or within, IMP PMID:9576969
- NAC089 (NAC domain containing protein 89): acts upstream of or within, IMP PMID:21046321
- NUA (nuclear pore anchor): acts upstream of or within, IMP PMID:17513499
- RAV1 (uncharacterized protein): acts upstream of or within, IMP PMID:15040885
- SEC (Tetratricopeptide repeat (TPR)-like superfamily protein): involved in, IMP PMID:30150325
- SIZ1 (DNA-binding protein with MIZ/SP-RING zinc finger, PHD-finger and SAP domain-containing protein): acts upstream of or within, IMP PMID:18069938
- SUF4 (zinc finger (C2H2 type) family protein): acts upstream of or within, IGI with FLC PMID:17079264
- SVP (K-box region and MADS-box transcription factor family protein): acts upstream of or within, IMP PMID:10758486
- TFIIS (transcript elongation factor IIS): acts upstream of or within, IMP PMID:19150360
- TFL1 (PEBP (phosphatidylethanolamine-binding protein) family protein): acts upstream of or within, IMP PMID:12324621 | involved in, IBA
- TFL2 (uncharacterized protein): acts upstream of or within, IMP PMID:9611176
- ULT1 (Developmental regulator, ULTRAPETALA): involved in, IMP PMID:15673576
- VIP3 (Transducin/WD40 repeat-like superfamily protein): acts upstream of or within, IMP PMID:12750345
- VIP4 (leo1-like family protein): acts upstream of or within, IMP PMID:12207655
- VIP5 (plus-3 domain-containing protein): acts upstream of or within, IMP PMID:15472079
- ZFP8 (zinc finger protein 8): involved in, IMP PMID:41574435

Genes annotated directly: involved in, IBA (6):
MAF1, AT5G54360, AT2G28090, AT5G54350, AT5G54340, AT5G27880
